Organism: Mus musculus
Source: Gene Ontology annotations
Aspect: cellular component
Evidence codes: IBA biological aspect of ancestor; IEA electronic annotation; ISO sequence orthology; NAS non-traceable author statement

Genes annotated directly (18):
- Taf9 (TATA-box binding protein associated factor 9): part of, NAS PMID:10373431; IBA; ISO
- Tada3 (transcriptional adaptor 3): part of, NAS PMID:10373431; IEA; ISO
- Atxn7l3 (ataxin 7-like 3): part of, NAS PMID:10373431
- Atxn7 (ataxin 7): part of, NAS PMID:10373431
- Usp22 (ubiquitin specific peptidase 22): part of, NAS PMID:10373431
- Taf6 (TATA-box binding protein associated factor 6): part of, NAS PMID:10373431; IEA; ISO
- Taf9b (TATA-box binding protein associated factor 9B): part of, IEA; ISO
- Kat2a (K(lysine) acetyltransferase 2A): part of, NAS PMID:10373431; ISO
- Taf5l (TATA-box binding protein associated factor 5 like): part of, NAS PMID:10373431; IBA; IEA; ISO
- Taf12 (TATA-box binding protein associated factor 12): part of, NAS PMID:10373431; IEA; ISO
- Taf7 (TATA-box binding protein associated factor 7): part of, NAS PMID:10373431; IEA; ISO
- Taf10 (TATA-box binding protein associated factor 10): part of, NAS PMID:10373431; IEA; ISO
- Taf4 (TATA-box binding protein associated factor 4): part of, NAS PMID:10373431; ISO
- Trrap (transformation/transcription domain-associated protein): part of, NAS PMID:10373431; ISO
- Taf2 (TATA-box binding protein associated factor 2): part of, NAS PMID:10373431; ISO
- Taf5 (TATA-box binding protein associated factor 5): part of, NAS PMID:10373431; ISO
- Eny2 (ENY2 transcription and export complex 2 subunit): part of, NAS PMID:10373431
- Supt3 (SPT3, SAGA and STAGA complex component): part of, ISO

GO term: transcription factor TFTC complex
A protein complex that does not contain either a TATA-binding protein (TBP) or a TBP-like factor, but is composed of several TAFIIs and other proteins, including a histone acetyltransferase. This complex is able to nucleate transcription initiation by RNA polymerase II, can mediate transcriptional activation, and has histone acetyltransferase activity.
Identifier: GO:0033276
Parent terms: is a SAGA-type complex; is a RNA polymerase II transcription regulator complex; part of RNA polymerase II, holoenzyme
